Organism: Homo sapiens
Source: Enrichr library Rare Diseases AutoRIF ARCHS4 Predictions
Set type: genes associated with a disease
Resource: https://amp.pharm.mssm.edu/geneshot/

Genes (200):
ABRA, AC013461.1, ACTA1, ACTN2, ACTN3, ADPRHL1, ADSS1, AGL, ALPK3, AMPD1, ANKRD2, ANKRD23, APOBEC2, ART1, ASB10, ASB11, ASB15, ASB2, ASB5, ATP2A1, ATP2A2, BIN1, C10orf71, CA3, CACNA1S,
CACNG1, CALML6, CAND2, CASQ1, CASQ2, CAVIN4, CH17-472G23.4, CKM, CKMT2, CLCN1, CLIC5, CMYA5, COQ8A, CORO6, COX6A2, CRAT, CSRP3, CYB5R1, DCAF6, DES, DHRS7C, DNASE1L1, DUSP13B, DUSP29, ENO3,
FBP2, FBXO40, FHL1, FHL3, FITM1, FXYD1, FYCO1, GAMT, GPD1L, GYS1, HHATL, HJV, HRC, HSPB2, HSPB2-C11orf52, HSPB6, HSPB7, HSPB8, ITGA7, JPH1, JPH2, KBTBD12, KCNJ12, KIF13A, KIF1C,
KLHL31, KLHL38, KLHL40, KLHL41, LDB3, LDHD, LMCD1, LMOD2, LRRC14B, LRRC2, LRRC20, LRRC39, MAP4, MB, MFN2, MSS51, MYADML2, MYBPC1, MYBPC2, MYF6, MYH1, MYH2, MYH7, MYL1, MYL11,
MYL3, MYLK2, MYO18A, MYO18B, MYOM1, MYOM2, MYOM3, MYOT, MYOZ1, MYOZ2, MYOZ3, MYPN, NEB, NFE2L1, NRAP, NT5C1A, OBSCN, OGDH, OPTN, PACSIN3, PDE4DIP, PDLIM3, PEBP4, PERM1, PFKFB1,
PFKM, PGAM2, PGM1, PHKA1, PLPP7, PPDPFL, PPP1R3A, PPP1R3C, PRKACA, PRKAG3, PROB1, PTP4A3, PYGM, RBM24, RP11-451G4.2, RP11-766F14.2, RPL3L, RPL7P3, RTN2, RYR1, SCN4A, SEMA6C, SETD7, SGCA, SGCG,
SH3BGR, SHISA4, SLC25A4, SLN, SMCO1, SMPX, SMTNL1, SMTNL2, SMYD1, SNTA1, SPEG, SRL, SRPK3, STAC3, STBD1, STYXL2, SVIL, SYNM, SYNPO, SYNPO2L, SYPL2, TACC2, TBX15, TCAP, TCEA3,
TMEM38A, TMEM52, TMOD4, TNNC1, TNNC2, TNNI1, TNNI2, TNNT1, TNNT3, TPM2, TRDN, TRIM54, TRIM63, TTN, TXLNB, UCP3, UNC45B, USP13, VGLL2, WI2-1896O14.1, XIRP1, XIRP2, YBX3, YIPF7, ZBTB47

Gene set: Myopathy congenital
